Organism: Homo sapiens
Source: miEAA, GO Annotations mature

microRNAs (2):
- hsa-miR-29b-3p
- hsa-miR-16-5p

microRNA set: negative regulation of mesenchymal stem cell proliferation (GO:1902461)
